Organism: Canis lupus familiaris
Source: Gene Ontology annotations
Aspect: biological process
Evidence codes: IEA electronic annotation

Genes annotated directly (1):
- EP300 (E1A binding protein p300): involved in, IEA

Further genes annotated to more specific terms (5):
MAPK8IP2 HTR2C A0A8I3MY88 HTR1A LOC119878376

GO term: behavioral defense response
A behavioral response seeking to protect an organism from an perceived external threat to that organism.
Identifier: GO:0002209
Synonyms: behavioural defense response
Parent terms: is a defense response; is a behavior
Child terms with annotated genes: behavioral fear response (5)
